GO term: bisphosphoglycerate mutase activity
Species: Xenopus laevis
Database: Gene Ontology annotations
Description: Catalysis of the reaction: 3-phospho-D-glyceroyl phosphate = 2,3-bisphospho-D-glycerate.
Identifier: GO:0004082
Parent terms: is a intramolecular phosphotransferase activity
Aspect: molecular function
Evidence codes: IEA electronic annotation

Genes annotated directly: enables, IEA (6):
bpgm.L, bpgm.S, pgam1.L, pgam1.S, pgam2.L, pgam2.S
